long-chain fatty acid-CoA ligase activity
Macaca mulatta, Gene Ontology annotations

Catalysis of the reaction: a long-chain fatty acid + ATP + CoA = a long-chain fatty acyl-CoA + AMP + diphosphate. A long-chain fatty acid has an aliphatic tail containing 13 to 22 carbons.

Identifier: GO:0004467
Synonyms: long-chain acyl-CoA synthetase activity; long-chain-fatty-acid-CoA ligase activity; long-chain-fatty-acyl-CoA synthetase activity
Parent terms: is a fatty acid-CoA ligase activity
Child terms with annotated genes: arachidonate-CoA ligase activity (7); palmitoyl-CoA ligase activity (3); oleoyl-CoA ligase activity (3)
Aspect: molecular function
Evidence codes: IBA biological aspect of ancestor; IEA electronic annotation

Genes annotated directly (3):
- ACSBG1 (acyl-CoA synthetase bubblegum family member 1): enables, IEA; IBA
- ACSBG2 (acyl-CoA synthetase bubblegum family member 2): enables, IEA; IBA
- SLC27A2 (solute carrier family 27 member 2): enables, IEA; IBA

Genes annotated directly: enables, IEA (7):
- ACSL5 (acyl-CoA synthetase long chain family member 5)
- ACSL4 (acyl-CoA synthetase long chain family member 4)
- ACSL1 (acyl-CoA synthetase long chain family member 1)
- ACSL6 (acyl-CoA synthetase long chain family member 6)
- SLC27A4 (solute carrier family 27 member 4)
- ACSM1 (acyl-CoA synthetase medium chain family member 1)
- SLC27A1 (solute carrier family 27 member 1)

Genes annotated directly: enables, IBA; IEA (4):
- ACSL3 (acyl-CoA synthetase long chain family member 3)
- SLC27A3 (solute carrier family 27 member 3)
- SLC27A5 (solute carrier family 27 member 5)
- SLC27A6 (solute carrier family 27 member 6)
